Tyrosine-protein kinase BMX (BMX)
Therapeutic Target Database, patented-recorded target

Gene: BMX
Synonyms: NTK38; Epithelial and endothelial tyrosine kinase; ETK; Cytoplasmic tyrosine-protein kinase BMX; Bone marrow tyrosine kinase gene in chromosome X protein
Class: Kinase
EC number: EC 2.7.10.2
Function: Non-receptor tyrosine kinase that plays central but diverse modulatory roles in various signaling processes involved in the regulation of actin reorganization, cell migration, cell proliferation and survival, cell adhesion, and apoptosis. Participates in signal transduction stimulated by growth factor receptors, cytokine receptors, G-protein coupled receptors, antigen receptors and integrins. Induces tyrosine phosphorylation of BCAR1 in response to integrin regulation. Activation of BMX by integrins is mediated by PTK2/FAK1, a key mediator of integrin signaling events leading to the regulation of actin cytoskeleton and cell motility. Plays a critical role in TNF-induced angiogenesis, and implicated in the signaling of TEK and FLT1 receptors, 2 important receptor families essential for angiogenesis. Required for the phosphorylation and activation of STAT3, a transcription factor involved in cell differentiation. Also involved in interleukin-6 (IL6) induced differentiation. Plays also a role in programming adaptive cytoprotection against extracellular stress in different cell systems, salivary epithelial cells, brain endothelial cells, and dermal fibroblasts. May be involved in regulation of endocytosis through its interaction with an endosomal protein RUFY1. May also play a role in the growth and differentiation of hematopoietic cells; as well as in signal transduction in endocardial and arterial endothelial cells.

Drugs by highest clinical status
Investigative: PMID24915291C31 (inhibitor); PMID24915291C38 (inhibitor)
